Organism: Homo sapiens
Source: miEAA, miRTarBase mature

microRNAs (28):
- hsa-miR-1226-3p
- hsa-miR-124-3p
- hsa-miR-1247-3p
- hsa-miR-125b-1-3p
- hsa-miR-129-5p
- hsa-miR-1305
- hsa-miR-192-5p
- hsa-miR-215-5p
- hsa-miR-217-5p
- hsa-miR-25-5p
- hsa-miR-30c-5p
- hsa-miR-335-3p
- hsa-miR-370-3p
- hsa-miR-4327
- hsa-miR-4418
- hsa-miR-4435
- hsa-miR-455-3p
- hsa-miR-5089-3p
- hsa-miR-509-3-5p
- hsa-miR-509-5p
- hsa-miR-615-3p
- hsa-miR-6499-3p
- hsa-miR-6516-5p
- hsa-miR-6807-3p
- hsa-miR-6807-5p
- hsa-miR-6893-3p
- hsa-miR-7-5p
- hsa-miR-877-3p

microRNA set: CKAP4
